embryonic hypodermal muscle
Drosophila melanogaster, FlyBase phenotype annotations (phenotypic class, or the anatomical structure affected)

An embryonic somatic muscle that is attached on at least one end to the hypodermis.

Identifier: FBbt:00059034
Parent terms: is a embryonic somatic muscle
Child terms with annotated genes: embryonic hypodermal muscle cell (3)

Genes whose perturbation gives this phenotype (2):
- Ubx (Ultrabithorax): Ubx<1> PMID:40613713
- snRNP-U1-70K (small ribonucleoprotein particle U1 subunit 70K): snRNP-U1-70K<02107> PMID:40613713

Further genes annotated to more specific terms (3):
- pav (pavarotti)
- bsd (back seat driver)
- polo (polo)
